# ABalapppap

Organism: Caenorhabditis elegans
Source: Alliance of Genome Resources curated wild-type expression

embryonic cell

Genes expressed here (2):
- egl-18 (Putative transcription factor egl-18): (Nematoda Life Stage, in situ reporter) PMID:11532911
- elt-6 (Transcription factor elt-6): (Nematoda Life Stage, in situ reporter) PMID:11532911

Identifier: WBbt:0006015
Parent terms: is a embryonic cell
